# negative regulation of mitotic cell cycle DNA replication

Organism: Homo sapiens
Source: Gene Ontology annotations
Aspect: biological process
Evidence codes: NAS non-traceable author statement

Any process that stops, prevents or reduces the frequency, rate or extent of mitotic cell cycle DNA replication.

Genes annotated directly (1):
- BCL6 (BCL6 transcription repressor): involved in, NAS PMID:10490843

Further genes annotated to more specific terms (1):
GMNN

Identifier: GO:1903464
Synonyms: down regulation of DNA replication involved in S phase involved in mitotic cell cycle; down regulation of DNA replication involved in S-phase involved in mitotic cell cycle; down regulation of mitotic cell cycle DNA replication; down regulation of mitotic nuclear cell cycle DNA replication; down-regulation of DNA replication involved in S phase involved in mitotic cell cycle; down-regulation of DNA replication involved in S-phase involved in mitotic cell cycle
Parent terms: is a negative regulation of mitotic cell cycle; is a negative regulation of nuclear cell cycle DNA replication; is a regulation of mitotic cell cycle DNA replication
Regulates: negatively regulates mitotic DNA replication
Child terms with annotated genes: negative regulation of mitotic DNA replication initiation (1)
